# ductus deferens (part 1 of 2)

Organism: Mus musculus
Source: Alliance of Genome Resources curated wild-type expression
Aspect: anatomical structure

The ductus deferens (dd) (syn: vas deferens) (TS:24-TS:28) derives from nephric duct of male (TS:23). Connected to the dorsal anterior pelvic urethra via the ejaculatory duct. Comprised of epithelium, lamina propria and muscle and surrounded by serosa of ductus deferens. Also contains vasculature (TS:24-TS:28) and nerves are seen from birth (TS:27-TS:28).

Genes expressed here (962):
- 1700010I14Rik: (TS28, knock-in reporter) PMID:24194600
- 1700037C18Rik: (TS28, knock-in reporter) PMID:24194600
- 2510002D24Rik: (TS28, knock-in reporter) PMID:24194600
- 4931422A03Rik (RIKEN cDNA 4931422A03 gene): (TS28, knock-in reporter) PMID:24194600
- 4933428G20Rik: (TS28, knock-in reporter) PMID:24194600
- 9930012K11Rik: (TS28, knock-in reporter) PMID:24194600
- A830005F24Rik: (TS28, knock-in reporter) PMID:24194600
- Aard: (TS28, knock-in reporter) PMID:24194600
- AB124611: (TS28, knock-in reporter) PMID:24194600
- Abca1: (TS28, knock-in reporter) PMID:24194600
- Abca3 (ATP-binding cassette, sub-family A member 3): (TS28, knock-in reporter) PMID:24194600
- Abca8b: (TS28, knock-in reporter) PMID:24194600
- Abhd15 (abhydrolase domain containing 15): (TS28, knock-in reporter) PMID:24194600
- Abhd8: (TS28, knock-in reporter) PMID:24194600
- Abo: (TS28, knock-in reporter) PMID:24194600
- Acat2: (TS28, knock-in reporter) PMID:24194600
- Ace: (TS28, knock-in reporter) PMID:24194600
- Ackr5: (TS28, knock-in reporter) PMID:24194600
- Acot4: (TS28, knock-in reporter) PMID:24194600
- Acsl5: (TS28, knock-in reporter) PMID:24194600
- Acta2: (TS27, western) PMID:11121372; (TS28, western) PMID:11121372
- Actg1: (TS28, knock-in reporter) PMID:24194600
- Actl7b: (TS28, knock-in reporter) PMID:24194600
- Actr5: (TS28, knock-in reporter) PMID:24194600
- Acvr1: (TS28, knock-in reporter) PMID:24194600
- Acvr2b: (TS28, knock-in reporter) PMID:24194600
- Adam26a: (TS28, knock-in reporter) PMID:24194600
- Adam8: (TS28, knock-in reporter) PMID:24194600
- Adamts15: (TS28, knock-in reporter) PMID:24194600
- Adamts18: (TS28, knock-in reporter) PMID:24194600
- Adamts4: (TS28, knock-in reporter) PMID:24194600
- Adamts9: (TS28, knock-in reporter) PMID:24194600
- Adcy6: (TS28, knock-in reporter) PMID:24194600
- Adgrf4: (TS28, knock-in reporter) PMID:24194600
- Adgrl3: (TS28, knock-in reporter) PMID:24194600
- Adgrv1: (TS28, knock-in reporter) PMID:24194600
- Adig: (TS28, knock-in reporter) PMID:24194600
- Adipoq: (TS28, knock-in reporter) PMID:24194600
- Adissp: (TS28, knock-in reporter) PMID:24194600
- Adm2: (TS28, knock-in reporter) PMID:24194600
- Adra2a (adrenergic receptor, alpha 2a): (TS28, knock-in reporter) PMID:24194600
- Adsl: (TS28, knock-in reporter) PMID:24194600
- Aebp1: (TS28, knock-in reporter) PMID:24194600
- Afap1l2 (actin filament associated protein 1-like 2): (TS28, knock-in reporter) PMID:24194600
- Afg2a: (TS28, knock-in reporter) PMID:24194600
- Ahsg: (TS28, knock-in reporter) PMID:24194600
- AI467606 (expressed sequence AI467606): (TS28, knock-in reporter) PMID:24194600
- AI837181 (expressed sequence AI837181): (TS28, knock-in reporter) PMID:24194600
- Aif1l: (TS28, knock-in reporter) PMID:24194600
- Akap7: (TS28, knock-in reporter) PMID:24194600
- Akr1b1: (TS28, northern) PMID:7851421
- Akr1c14: (TS28, knock-in reporter) PMID:24194600
- Aldh9a1: (TS28, knock-in reporter) PMID:24194600
- Aldoa: (TS28, knock-in reporter) PMID:24194600
- Aldob: (TS28, knock-in reporter) PMID:24194600
- Aldoc: (TS28, knock-in reporter) PMID:24194600
- Alg10: (TS28, knock-in reporter) PMID:24194600
- Alg14: (TS28, knock-in reporter) PMID:24194600
- Amigo3: (TS28, knock-in reporter) PMID:24194600
- Anapc13: (TS28, knock-in reporter) PMID:24194600
- Anapc4: (TS28, knock-in reporter) PMID:24194600
- Ang: (TS28, knock-in reporter) PMID:24194600
- Ang6: (TS28, knock-in reporter) PMID:24194600
- Ankfy1: (TS28, knock-in reporter) PMID:24194600
- Ankrd1: (TS28, knock-in reporter) PMID:24194600
- Ankub1 (ankyrin repeat and ubiquitin domain containing 1): (TS28, knock-in reporter) PMID:24194600
- Antkmt: (TS28, knock-in reporter) PMID:24194600
- Aoc1l1: (TS28, knock-in reporter) PMID:24194600
- Ap1ar: (TS28, knock-in reporter) PMID:24194600
- Ap4e1: (TS28, knock-in reporter) PMID:24194600
- Apbb2: (TS28, knock-in reporter) PMID:24194600
- Aph1a (aph1 homolog A, gamma secretase subunit): (TS28, knock-in reporter) PMID:24194600
- Aplnr: (TS28, knock-in reporter) PMID:24194600
- Apof: (TS28, knock-in reporter) PMID:24194600
- Apol10b: (TS28, knock-in reporter) PMID:24194600
- Apom: (TS28, knock-in reporter) PMID:24194600
- Aqp12: (TS28, knock-in reporter) PMID:24194600
- Ar: (TS24, RNA in situ) PMID:9533962; (TS25, RNA in situ) PMID:9533962
- Arap1 (ArfGAP with RhoGAP domain, ankyrin repeat and PH domain 1): (TS28, knock-in reporter) PMID:24194600
- Arf1: (TS28, knock-in reporter) PMID:24194600
- Arglu1: (TS28, RT-PCR) PMID:30698747
- Arhgap19: (TS28, knock-in reporter) PMID:24194600
- Arhgef12: (TS28, knock-in reporter) PMID:24194600
- Arhgef15 (Rho guanine nucleotide exchange factor 15): (TS28, knock-in reporter) PMID:24194600
- Arih2 (ariadne RBR E3 ubiquitin protein ligase 2): (TS28, knock-in reporter) PMID:24194600
- Arl10: (TS28, knock-in reporter) PMID:24194600
- Arl5c: (TS28, knock-in reporter) PMID:24194600
- Arl9: (TS28, knock-in reporter) PMID:24194600
- Asb15 (ankyrin repeat and SOCS box-containing 15): (TS28, knock-in reporter) PMID:24194600
- Asb8: (TS28, knock-in reporter) PMID:24194600
- Ascc2: (TS28, knock-in reporter) PMID:24194600
- Ash2l: (TS28, knock-in reporter) PMID:24194600
- Asic4: (TS28, knock-in reporter) PMID:24194600
- Asic5: (TS28, knock-in reporter) PMID:24194600
- Atf6b: (TS28, knock-in reporter) PMID:24194600
- Atf7: (TS28, knock-in reporter) PMID:24194600
- Atf7ip: (TS28, RNA in situ) PMID:10777215
- Atg9b: (TS28, knock-in reporter) PMID:24194600
- Atp12a: (TS28, knock-in reporter) PMID:24194600
- Atp2b1: (TS28, knock-in reporter) PMID:24194600
- Atrn: (TS28, knock-in reporter) PMID:24194600
- AU021092: (TS28, knock-in reporter) PMID:24194600
- Axin2 (axin 2): (TS28, knock-in reporter) PMID:24194600
- B2m: (TS28, knock-in reporter) PMID:24194600
- B3gnt7: (TS28, knock-in reporter) PMID:24194600
- Baalc: (TS28, immunohistochemistry) PMID:15749074
- Bacc1: (TS28, knock-in reporter) PMID:24194600
- Baiap2: (TS28, knock-in reporter) PMID:24194600
- Bambi: (TS28, knock-in reporter) PMID:24194600
- Baz2a: (TS25, RNA in situ)
- Bbox1: (TS28, knock-in reporter) PMID:24194600
- Bcl2l12: (TS28, knock-in reporter) PMID:24194600
- Bcl7b: (TS28, knock-in reporter) PMID:24194600
- Bcs1l: (TS28, knock-in reporter) PMID:24194600
- Bend7: (TS28, knock-in reporter) PMID:24194600
- Bfsp1: (TS28, knock-in reporter) PMID:24194600
- Bhlha9: (TS28, knock-in reporter) PMID:24194600
- Bhmt: (TS28, knock-in reporter) PMID:24194600
- Bicd1: (TS28, knock-in reporter) PMID:24194600
- Bicdl1: (TS28, knock-in reporter) PMID:24194600
- Bkgd: (TS28, knock-in reporter) PMID:24194600
- Blk: (TS28, knock-in reporter) PMID:24194600
- Bmi1: (TS28, knock-in reporter) PMID:24194600
- Bmp2: (TS25, RNA in situ)
- Bmp4: (TS28, knock-in reporter) PMID:24194600
- Bmp7: (TS25, knock-in reporter) PMID:19159697; (TS25, RNA in situ) PMID:19159697
- Borcs8: (TS28, knock-in reporter) PMID:24194600
- Bpifb1: (TS28, knock-in reporter) PMID:24194600
- Btbd16: (TS28, knock-in reporter) PMID:24194600
- Btnl1: (TS28, knock-in reporter) PMID:24194600
- C1qtnf7 (C1q and tumor necrosis factor related protein 7): (TS28, knock-in reporter) PMID:24194600
- C1ra: (TS28, knock-in reporter) PMID:24194600
- C9orf72: (TS28, knock-in reporter) PMID:24194600
- Ca13: (TS28, knock-in reporter) PMID:24194600
- Cabcoco1: (TS28, knock-in reporter) PMID:24194600
- Cabp4: (TS28, knock-in reporter) PMID:24194600
- Cacnb2: (TS28, knock-in reporter) PMID:24194600
- Cacng2: (TS28, knock-in reporter) PMID:24194600
- Cacybp: (TS28, knock-in reporter) PMID:24194600
- Calcb: (TS28, knock-in reporter) PMID:24194600
- Calhm1: (TS28, knock-in reporter) PMID:24194600
- Calhm2: (TS28, knock-in reporter) PMID:24194600
- Calhm6: (TS28, knock-in reporter) PMID:24194600
- Camk1: (TS28, knock-in reporter) PMID:24194600
- Camta2 (calmodulin binding transcription activator 2): (TS28, knock-in reporter) PMID:24194600
- Capn8 (calpain 8): (TS28, knock-in reporter) PMID:24194600
- Casc3 (exon junction complex subunit): (TS28, knock-in reporter) PMID:24194600
- Caskin2: (TS28, knock-in reporter) PMID:24194600
- Casp4 (caspase 4, apoptosis-related cysteine peptidase): (TS28, knock-in reporter) PMID:24194600
- Castor1: (TS28, knock-in reporter) PMID:24194600
- Catsper3: (TS28, knock-in reporter) PMID:24194600
- Cavin3: (TS28, knock-in reporter) PMID:24194600
- Ccdc116: (TS28, knock-in reporter) PMID:24194600
- Ccdc141: (TS28, knock-in reporter) PMID:24194600
- Ccdc180 (coiled-coil domain containing 180): (TS28, knock-in reporter) PMID:24194600
- Ccdc33: (TS28, knock-in reporter) PMID:24194600
- Ccdc39: (TS28, knock-in reporter) PMID:24194600
- Ccdc88c: (TS28, knock-in reporter) PMID:24194600
- Ccdc92: (TS28, knock-in reporter) PMID:24194600
- Ccl27a: (TS28, knock-in reporter) PMID:24194600
- Ccl8: (TS28, knock-in reporter) PMID:24194600
- Ccl9: (TS28, knock-in reporter) PMID:24194600
- Ccn5: (TS28, knock-in reporter) PMID:24194600
- Ccnt2: (TS28, knock-in reporter) PMID:24194600
- Ccr6: (TS28, knock-in reporter) PMID:24194600
- Cct4: (TS28, knock-in reporter) PMID:24194600
- Cd163: (TS28, knock-in reporter) PMID:24194600
- Cd200r4: (TS28, knock-in reporter) PMID:24194600
- Cd22: (TS28, knock-in reporter) PMID:24194600
- Cd248: (TS28, knock-in reporter) PMID:24194600
- Cd24a: (TS25, RNA in situ)
- Cd300e: (TS28, knock-in reporter) PMID:24194600
- Cd40: (TS28, knock-in reporter) PMID:24194600
- Cd5 (CD5 antigen): (TS28, knock-in reporter) PMID:24194600
- Cd55: (TS28, knock-in reporter) PMID:24194600
- Cd83: (TS28, knock-in reporter) PMID:24194600
- Cdan1: (TS28, knock-in reporter) PMID:24194600
- Cdc50b: (TS28, knock-in reporter) PMID:24194600
- Cdh1 (cadherin 1): (TS25, RNA in situ)
- Cdh10: (TS28, knock-in reporter) PMID:24194600
- Cdh26: (TS28, knock-in reporter) PMID:24194600
- Cdk6: (TS28, knock-in reporter) PMID:24194600
- Cdk9: (TS28, knock-in reporter) PMID:24194600
- Cdkl2: (TS28, knock-in reporter) PMID:24194600
- Cdkn1a: (TS28, knock-in reporter) PMID:24194600
- Cdkn1c: (TS28, knock-in reporter) PMID:24194600
- Cep76: (TS28, knock-in reporter) PMID:24194600
- Cep83: (TS28, knock-in reporter) PMID:24194600
- Cep97: (TS28, knock-in reporter) PMID:24194600
- Ces1a: (TS28, knock-in reporter) PMID:24194600
- Cfap299: (TS28, knock-in reporter) PMID:24194600
- Cfap68: (TS28, knock-in reporter) PMID:24194600
- Cfap69: (TS28, knock-in reporter) PMID:24194600
- Ch25h (cholesterol 25-hydroxylase): (TS28, knock-in reporter) PMID:24194600
- Chd4: (TS28, knock-in reporter) PMID:24194600
- Chdh: (TS28, knock-in reporter) PMID:24194600
- Chmp3: (TS28, knock-in reporter) PMID:24194600
- Chpt1: (TS28, knock-in reporter) PMID:24194600
- Chrac1: (TS28, knock-in reporter) PMID:24194600
- Chst8: (TS28, knock-in reporter) PMID:24194600
- Cilk1: (TS28, knock-in reporter) PMID:24194600
- Cimap1d: (TS28, knock-in reporter) PMID:24194600
- Cimip6: (TS28, knock-in reporter) PMID:24194600
- Ckap5: (TS28, knock-in reporter) PMID:24194600
- Ckb: (TS28, knock-in reporter) PMID:24194600
- Cldn12: (TS28, knock-in reporter) PMID:24194600
- Cldn18: (TS28, knock-in reporter) PMID:24194600
- Clec4a4: (TS28, knock-in reporter) PMID:24194600
- Clic5: (TS28, knock-in reporter) PMID:24194600
- Clps (colipase, pancreatic): (TS28, knock-in reporter) PMID:24194600
- Clrn1: (TS28, knock-in reporter) PMID:24194600
- Cnga3: (TS28, knock-in reporter) PMID:24194600
- Cnr1: (TS28, knock-in reporter) PMID:24194600
- Cntf: (TS28, knock-in reporter) PMID:24194600
- Col13a1: (TS28, knock-in reporter) PMID:24194600
- Col14a1: (TS28, knock-in reporter) PMID:24194600
- Col1a2: (TS28, knock-in reporter) PMID:24194600
- Col6a2: (TS28, knock-in reporter) PMID:24194600
- Col8a1: (TS28, knock-in reporter) PMID:24194600
- Cops7a: (TS28, knock-in reporter) PMID:24194600
- Coro1a: (TS28, knock-in reporter) PMID:24194600
- Cox15: (TS28, knock-in reporter) PMID:24194600
- Cox5b: (TS28, knock-in reporter) PMID:24194600
- Cpa3: (TS28, knock-in reporter) PMID:24194600
- Cpne5: (TS28, knock-in reporter) PMID:24194600
- Cpt1c (carnitine palmitoyltransferase 1c): (TS28, knock-in reporter) PMID:24194600
- Crabp1: (TS28, knock-in reporter) PMID:24194600
- Crybb3: (TS28, knock-in reporter) PMID:24194600
- Crygc: (TS28, knock-in reporter) PMID:24194600
- Csf3r: (TS28, knock-in reporter) PMID:24194600
- Csk: (TS28, knock-in reporter) PMID:24194600
- Cspg4: (TS28, knock-in reporter) PMID:24194600
- Cst9: (TS28, knock-in reporter) PMID:24194600
- Ctdspl: (TS28, knock-in reporter) PMID:24194600
- Ctdspl2: (TS28, knock-in reporter) PMID:24194600
- Cts6: (TS28, knock-in reporter) PMID:24194600
- Ctsh: (TS28, knock-in reporter) PMID:24194600
- Cul5: (TS28, knock-in reporter) PMID:24194600
- Cxadr (coxsackie virus and adenovirus receptor): (TS28, RT-PCR) PMID:21269662
- Cxcl12: (TS28, knock-in reporter) PMID:24194600
- Cxcl17: (TS28, knock-in reporter) PMID:24194600
- Cxcl3: (TS28, knock-in reporter) PMID:24194600
- Cyp2ab1: (TS28, knock-in reporter) PMID:24194600
- Cyp4f16: (TS28, knock-in reporter) PMID:24194600
- Cyp7b1: (TS28, knock-in reporter) PMID:24194600
- Cyren: (TS28, knock-in reporter) PMID:24194600
- D130043K22Rik: (TS28, knock-in reporter) PMID:24194600
- Dapk1: (TS28, northern) PMID:11485996; (TS28, western) PMID:11485996
- Dbn1: (TS28, knock-in reporter) PMID:24194600
- Dcakd: (TS28, knock-in reporter) PMID:24194600
- Dcxr: (TS28, knock-in reporter) PMID:24194600
- Ddit3: (TS28, knock-in reporter) PMID:24194600
- Ddr2: (TS25, RNA in situ)
- Ddt: (TS28, knock-in reporter) PMID:24194600
- Ddx39a: (TS28, knock-in reporter) PMID:24194600
- Ddx54: (TS28, knock-in reporter) PMID:24194600
- Defb47: (TS28, knock-in reporter) PMID:24194600
- Dennd2c: (TS28, knock-in reporter) PMID:24194600
- Deup1: (TS28, knock-in reporter) PMID:24194600
- Dgcr2: (TS28, knock-in reporter) PMID:24194600
- Dgkq: (TS28, knock-in reporter) PMID:24194600
- Dhx16: (TS28, knock-in reporter) PMID:24194600
- Dkk4 (dickkopf WNT signaling pathway inhibitor 4): (TS28, knock-in reporter) PMID:24194600
- Dkkl1: (TS28, knock-in reporter) PMID:24194600
- Dleu7: (TS28, knock-in reporter) PMID:24194600
- Dlg5: (TS28, knock-in reporter) PMID:24194600
- Dmp1: (TS28, knock-in reporter) PMID:24194600
- Dnah5: (TS28, knock-in reporter) PMID:24194600
- Dnajc15: (TS28, knock-in reporter) PMID:24194600
- Dnajc18: (TS28, knock-in reporter) PMID:24194600
- Dnase1l2: (TS28, knock-in reporter) PMID:24194600
- Dnm1: (TS28, knock-in reporter) PMID:24194600
- Dnmt1: (TS25, RNA in situ)
- Dnmt3a: (TS25, RNA in situ)
- Dpm3: (TS28, knock-in reporter) PMID:24194600
- Dppa1: (TS28, knock-in reporter) PMID:24194600
- Dram1: (TS28, knock-in reporter) PMID:24194600
- Dspp: (TS28, knock-in reporter) PMID:24194600
- Dst: (TS28, knock-in reporter) PMID:24194600
- Dusp13b: (TS28, knock-in reporter) PMID:24194600
- Dzank1: (TS28, knock-in reporter) PMID:24194600
- Eaf2: (TS25, RNA in situ)
- Ecscr: (TS28, knock-in reporter) PMID:24194600
- Efcab14: (TS28, knock-in reporter) PMID:24194600
- Efemp1: (TS28, knock-in reporter) PMID:24194600
- Efna2: (TS28, knock-in reporter) PMID:24194600
- Egfl8: (TS28, knock-in reporter) PMID:24194600
- Egln3: (TS28, knock-in reporter) PMID:24194600
- Eif2b4: (TS28, knock-in reporter) PMID:24194600
- Eif4e1b: (TS28, knock-in reporter) PMID:24194600
- Eif4ebp3: (TS28, knock-in reporter) PMID:24194600
- Eif4h: (TS28, knock-in reporter) PMID:24194600
- Elf3: (TS28, knock-in reporter) PMID:24194600
- Elfn1: (TS28, knock-in reporter) PMID:24194600
- Elfn2: (TS28, knock-in reporter) PMID:24194600
- Elmo3: (TS28, knock-in reporter) PMID:24194600
- Emb: (TS28, knock-in reporter) PMID:24194600
- Emg1 (EMG1 N1-specific pseudouridine methyltransferase): (TS28, knock-in reporter) PMID:24194600
- Emx1: (TS28, knock-in reporter) PMID:24194600
- Endog: (TS28, knock-in reporter) PMID:24194600
- Enho (energy homeostasis associated): (TS28, knock-in reporter) PMID:24194600
- Enkd1: (TS28, knock-in reporter) PMID:24194600
- Enpp2: (TS28, RNA in situ) PMID:10473125
- Entpd8: (TS28, knock-in reporter) PMID:24194600
- Epb41l4b: (TS28, knock-in reporter) PMID:24194600
- Epha6: (TS28, knock-in reporter) PMID:24194600
- Epn3: (TS28, knock-in reporter) PMID:24194600
- Eps8l1: (TS28, knock-in reporter) PMID:24194600
- Erc1: (TS28, knock-in reporter) PMID:24194600
- Erf: (TS28, knock-in reporter) PMID:24194600
- Etfbkmt: (TS28, knock-in reporter) PMID:24194600
- Etnk1: (TS28, knock-in reporter) PMID:24194600
- Ets1: (TS25, RNA in situ)
- Etv1: (TS25, RNA in situ)
- Evi2b: (TS28, knock-in reporter) PMID:24194600
- Eya1: (TS28, knock-in reporter) PMID:24194600
- F13a1: (TS28, knock-in reporter) PMID:24194600
- Fads1: (TS28, knock-in reporter) PMID:24194600
- Fam13b: (TS28, knock-in reporter) PMID:24194600
- Fam151a: (TS28, knock-in reporter) PMID:24194600
- Fam184b: (TS28, knock-in reporter) PMID:24194600
- Fam20a: (TS28, knock-in reporter) PMID:24194600
- Fam20c: (TS28, knock-in reporter) PMID:24194600
- Fam72a: (TS28, knock-in reporter) PMID:24194600
- Fan1: (TS28, knock-in reporter) PMID:24194600
- Fastk: (TS28, knock-in reporter) PMID:24194600
- Fastkd2: (TS28, knock-in reporter) PMID:24194600
- Fbln7: (TS28, knock-in reporter) PMID:24194600
- Fbxl13: (TS28, knock-in reporter) PMID:24194600
- Fbxl16 (F-box and leucine-rich repeat protein 16): (TS28, knock-in reporter) PMID:24194600
- Fbxl22: (TS28, knock-in reporter) PMID:24194600
- Fbxo31: (TS28, knock-in reporter) PMID:24194600
- Fbxo41: (TS28, knock-in reporter) PMID:24194600
- Fbxo44: (TS28, knock-in reporter) PMID:24194600
- Fbxw9: (TS28, knock-in reporter) PMID:24194600
- Fcer1g (Fc receptor, IgE, high affinity I, gamma polypeptide): (TS28, knock-in reporter) PMID:24194600
- Fcrla: (TS28, knock-in reporter) PMID:24194600
- Fgb: (TS28, knock-in reporter) PMID:24194600
- Fgf3: (TS28, knock-in reporter) PMID:24194600
- Fgf9 (fibroblast growth factor 9): (TS25, RNA in situ)
- Fgfbp3 (fibroblast growth factor binding protein 3): (TS28, knock-in reporter) PMID:24194600
- Fgfr4: (TS28, knock-in reporter) PMID:24194600
- Fjx1: (TS28, knock-in reporter) PMID:24194600
- Fkbp1b (FK506 binding protein 1b): (TS28, knock-in reporter) PMID:24194600
- Fkbp5: (TS28, knock-in reporter) PMID:24194600
- Fkbpl: (TS28, knock-in reporter) PMID:24194600
- Flii: (TS28, knock-in reporter) PMID:24194600
- Flywch1 (FLYWCH-type zinc finger 1): (TS28, knock-in reporter) PMID:24194600
- Flywch2: (TS28, knock-in reporter) PMID:24194600
- Fmc1: (TS28, knock-in reporter) PMID:24194600
- Fmnl3: (TS28, knock-in reporter) PMID:24194600
- Fnbp1l: (TS28, knock-in reporter) PMID:24194600
- Fndc7: (TS28, knock-in reporter) PMID:24194600
- Fnta: (TS28, knock-in reporter) PMID:24194600
- Folr1: (TS28, knock-in reporter) PMID:24194600
- Fosb: (TS28, knock-in reporter) PMID:24194600
- Foxf1: (TS25, RNA in situ)
- Foxn1: (TS28, knock-in reporter) PMID:24194600
- Fpr1: (TS28, knock-in reporter) PMID:24194600
- Frmd4b: (TS28, knock-in reporter) PMID:24194600
- Fstl3: (TS28, knock-in reporter) PMID:24194600
- Fth1: (TS28, knock-in reporter) PMID:24194600
- Fxyd7 (FXYD domain-containing ion transport regulator 7): (TS28, knock-in reporter) PMID:24194600
- Fzd2: (TS28, knock-in reporter) PMID:24194600
- Fzd4: (TS28, knock-in reporter) PMID:24194600
- G2e3: (TS28, knock-in reporter) PMID:18511420
- G3bp1 (G3BP stress granule assembly factor 1): (TS28, knock-in reporter) PMID:24194600
- Gabrb1: (TS28, knock-in reporter) PMID:24194600
- Gabrr2: (TS28, knock-in reporter) PMID:24194600
- Galnt17: (TS28, knock-in reporter) PMID:24194600
- Gas2l1: (TS28, knock-in reporter) PMID:24194600
- Gas6: (TS28, knock-in reporter) PMID:24194600
- Gata2: (TS28, knock-in reporter) PMID:24194600; (TS28, knock-in reporter) PMID:15542836; 1 more
- Gata5: (TS28, knock-in reporter) PMID:24194600
- Gbgt1 (globoside alpha-1,3-N-acetylgalactosaminyltransferase 1): (TS28, knock-in reporter) PMID:24194600
- Gbp2: (TS28, knock-in reporter) PMID:24194600
- Gc: (TS28, knock-in reporter) PMID:24194600
- Gcgr: (TS28, knock-in reporter) PMID:24194600
- Gdap1: (TS28, knock-in reporter) PMID:24194600
- Gdf10: (TS28, knock-in reporter) PMID:24194600
- Gdf11: (TS28, knock-in reporter) PMID:24194600
- Gdf2: (TS28, knock-in reporter) PMID:24194600
- Get1: (TS28, knock-in reporter) PMID:24194600
- Ggnbp1: (TS28, knock-in reporter) PMID:24194600
- Gh: (TS28, knock-in reporter) PMID:24194600
- Ghrh: (TS28, knock-in reporter) PMID:24194600
- Ginm1: (TS28, knock-in reporter) PMID:24194600
- Gins4: (TS28, knock-in reporter) PMID:24194600
- Gjb3: (TS28, knock-in reporter) PMID:24194600
- Gjb4: (TS28, knock-in reporter) PMID:24194600
- Gjc1: (TS28, knock-in reporter) PMID:24194600
- Gkap1: (TS28, knock-in reporter) PMID:24194600
- Gkn1: (TS28, knock-in reporter) PMID:24194600
- Gkn2: (TS28, knock-in reporter) PMID:24194600
- Gna13: (TS28, knock-in reporter) PMID:24194600
- Gnai1: (TS28, knock-in reporter) PMID:24194600
- Gnpda2: (TS28, knock-in reporter) PMID:24194600
- Golga7: (TS28, knock-in reporter) PMID:24194600
- Gopc (golgi associated PDZ and coiled-coil motif containing): (TS28, knock-in reporter) PMID:24194600
- Gp1bb: (TS28, knock-in reporter) PMID:24194600
- Gp9: (TS28, knock-in reporter) PMID:24194600
- Gpank1: (TS28, knock-in reporter) PMID:24194600
- Gpbar1 (G protein-coupled bile acid receptor 1): (TS28, knock-in reporter) PMID:24194600
- Gpld1: (TS28, knock-in reporter) PMID:24194600
- Gpr139: (TS28, knock-in reporter) PMID:24194600
- Gpr158: (TS28, knock-in reporter) PMID:24194600
- Gpr17: (TS28, knock-in reporter) PMID:24194600
- Gpr20: (TS28, knock-in reporter) PMID:24194600
- Gpr63: (TS28, knock-in reporter) PMID:24194600
- Gpr65: (TS28, knock-in reporter) PMID:24194600
- Gpr84: (TS28, knock-in reporter) PMID:24194600
- Gprc5d: (TS28, knock-in reporter) PMID:24194600
- Gprc6a: (TS28, knock-in reporter) PMID:24194600
- Gpt: (TS28, knock-in reporter) PMID:24194600
- Gpx1: (TS28, knock-in reporter) PMID:24194600
- Gpx4: (TS28, knock-in reporter) PMID:24194600
- Gpx5: (TS28, knock-in reporter) PMID:24194600
- Gpx7: (TS28, knock-in reporter) PMID:24194600
- Greb1: (TS28, knock-in reporter) PMID:24194600
- Grin2b: (TS28, knock-in reporter) PMID:24194600
- Grk5: (TS28, knock-in reporter) PMID:24194600
- Gstcd: (TS28, knock-in reporter) PMID:24194600
- Gstm4: (TS28, knock-in reporter) PMID:24194600
- Gstz1: (TS28, knock-in reporter) PMID:24194600
- Gyg1: (TS28, knock-in reporter) PMID:24194600
- H2-Q10 (histocompatibility 2, Q region locus 10): (TS28, knock-in reporter) PMID:24194600
- H3f3b: (TS28, knock-in reporter) PMID:24194600
- Haao: (TS28, knock-in reporter) PMID:24194600
- Hacl1: (TS28, knock-in reporter) PMID:24194600
- Has3: (TS28, knock-in reporter) PMID:24194600
- Havcr2: (TS28, knock-in reporter) PMID:24194600
- Hcrt (hypocretin): (TS28, knock-in reporter) PMID:24194600
- Hcst: (TS28, knock-in reporter) PMID:24194600
- Hddc3: (TS28, knock-in reporter) PMID:24194600
- Herpud2: (TS28, knock-in reporter) PMID:24194600
- Hibadh (3-hydroxyisobutyrate dehydrogenase): (TS28, knock-in reporter) PMID:24194600
- Higd2a: (TS28, knock-in reporter) PMID:24194600
- Hirip3: (TS28, knock-in reporter) PMID:24194600
- Hmcn2: (TS28, knock-in reporter) PMID:24194600
- Hmga1: (TS28, knock-in reporter) PMID:24194600
- Hmx2: (TS28, knock-in reporter) PMID:24194600
- Hnrnpab: (TS28, knock-in reporter) PMID:24194600
- Hoxa11: (TS28, knock-in reporter) PMID:18942146; (TS24, knock-in reporter) PMID:18942146; 2 more
- Hoxa13: (TS28, RT-PCR) PMID:10210434; (TS25, RT-PCR) PMID:10210434
- Hoxb13: (TS28, knock-in reporter) PMID:24194600
- Hoxb7: (TS28, northern) PMID:1983116
- Hoxd13 (homeobox D13): (TS25, RT-PCR) PMID:10210434
- Hpcal4: (TS28, knock-in reporter) PMID:24194600
- Hspbap1: (TS28, knock-in reporter) PMID:24194600
- Htra2 (HtrA serine peptidase 2): (TS28, knock-in reporter) PMID:24194600
- Htra4: (TS28, knock-in reporter) PMID:24194600
- Hyal4: (TS28, knock-in reporter) PMID:24194600
- Ica1: (TS28, knock-in reporter) PMID:24194600
- Ifi204 (interferon activated gene 204): (TS28, knock-in reporter) PMID:24194600
- Ifng: (TS28, knock-in reporter) PMID:24194600
- Ift172: (TS28, knock-in reporter) PMID:24194600
- Ift22: (TS28, knock-in reporter) PMID:24194600
- Ift43: (TS28, knock-in reporter) PMID:24194600
- Ift70a2: (TS28, knock-in reporter) PMID:24194600
- Igfals: (TS28, knock-in reporter) PMID:24194600
- Igfbp7: (TS28, knock-in reporter) PMID:24194600
- Igflr1 (IGF-like family receptor 1): (TS28, knock-in reporter) PMID:24194600
- Il12rb1 (interleukin 12 receptor, beta 1): (TS28, knock-in reporter) PMID:24194600
- Il13: (TS28, knock-in reporter) PMID:24194600
- Il18: (TS28, knock-in reporter) PMID:24194600
- Il18bp: (TS28, knock-in reporter) PMID:24194600
- Il20: (TS28, knock-in reporter) PMID:24194600
- Il21: (TS28, knock-in reporter) PMID:24194600
- Il3: (TS28, knock-in reporter) PMID:24194600
- Il33: (TS28, knock-in reporter) PMID:24194600
- Il6: (TS28, knock-in reporter) PMID:24194600
- Il6ra: (TS28, knock-in reporter) PMID:24194600
- Ilf3: (TS25, RNA in situ)
- Inf2: (TS28, knock-in reporter) PMID:24194600
- Ino80d: (TS28, knock-in reporter) PMID:24194600
- Ippk: (TS28, knock-in reporter) PMID:24194600
- Iqsec3 (IQ motif and Sec7 domain 3): (TS28, knock-in reporter) PMID:24194600
- Iqub: (TS28, knock-in reporter) PMID:24194600
- Itga6: (TS25, RNA in situ)
- Itgb8: (TS28, knock-in reporter) PMID:24194600
- Itih4: (TS28, knock-in reporter) PMID:24194600

Identifier: EMAPA:18681
Parent terms: is a male associated reproductive structure; is a male reproductive gland or organ; part of male reproductive system
Child terms with annotated genes: muscle of ductus deferens (8); epithelium of ductus deferens (23); vasculature of ductus deferens (7); lamina propria of ductus deferens (1)
